# Liver-erythrocyte

Organism: Homo sapiens
Source: Harmonizome dataset Tabula Sapiens Gene-Cell Associations
Set type: cell type
Association: gene-cell type associations by differential expression of gene across cell types
Measurement: gene expression by RNA-seq

erythrocyte from liver associated with CL_0000232 (Tabula Sapiens)

Genes (100):
- HEMGN (hemogen)
- SLC4A1 (solute carrier family 4 member 1 (Diego blood group))
- RHD (Rh blood group D antigen)
- RHCE (Rh blood group CcEe antigens)
- TSPO2 (translocator protein 2)
- SLFN14 (schlafen family member 14)
- CR1L (complement C3b/C4b receptor 1 like)
- SPTA1 (spectrin alpha, erythrocytic 1)
- TRIM58 (tripartite motif containing 58)
- RHAG (Rh associated glycoprotein)
- SHISA7 (shisa family member 7)
- ANKLE1 (ankyrin repeat and LEM domain containing 1)
- ANK1 (ankyrin 1)
- TMCC2 (transmembrane and coiled-coil domain family 2)
- TRIM10 (tripartite motif containing 10)
- TMPRSS9 (transmembrane serine protease 9)
- GYPB (glycophorin B (MNS blood group))
- HMBS (hydroxymethylbilane synthase)
- GYPE (glycophorin E (MNS blood group))
- AHSP (alpha hemoglobin stabilizing protein)
- YPEL4 (yippee like 4)
- TAL1 (TAL bHLH transcription factor 1, erythroid differentiation factor)
- HBZ (hemoglobin subunit zeta)
- SLC22A16 (solute carrier family 22 member 16)
- PAGE1 (PAGE family member 1)
- KLF1 (KLF transcription factor 1)
- BPGM (bisphosphoglycerate mutase)
- HBQ1 (hemoglobin subunit theta 1)
- FECH (ferrochelatase)
- RFESD (Rieske Fe-S domain containing)
- E2F2 (E2F transcription factor 2)
- RUNDC3A (RUN domain containing 3A)
- SNCA (synuclein alpha)
- NATD1 (N-acetyltransferase domain containing 1)
- CA1 (carbonic anhydrase 1)
- EPB42 (erythrocyte membrane protein band 4.2)
- OSBP2 (oxysterol binding protein 2)
- MFSD2B (MFSD2 lysolipid transporter B, sphingolipid)
- SPTB (spectrin beta, erythrocytic)
- SLC25A37 (solute carrier family 25 member 37)
- PHOSPHO1 (phosphoethanolamine/phosphocholine phosphatase 1)
- ADD2 (adducin 2)
- XPO7 (exportin 7)
- NHLRC4 (NHL repeat containing 4)
- TRAK2 (trafficking kinesin protein 2)
- TMEM86B (transmembrane protein 86B)
- ALAS2 (5'-aminolevulinate synthase 2)
- ABCB10 (ATP binding cassette subfamily B member 10)
- BLVRB (biliverdin reductase B)
- TAS2R19 (taste 2 receptor member 19)
- RSAD2 (radical S-adenosyl methionine domain containing 2)
- KEL (Kell metallo-endopeptidase (Kell blood group))
- SEC14L4 (SEC14 like lipid binding 4)
- XK (X-linked Kx blood group antigen, Kell and VPS13A binding protein)
- MKI67 (marker of proliferation Ki-67)
- GFI1B (growth factor independent 1B transcriptional repressor)
- CA2 (carbonic anhydrase 2)
- ERMAP (erythroblast membrane associated protein (Scianna blood group))
- UROD (uroporphyrinogen decarboxylase)
- CPOX (coproporphyrinogen oxidase)
- HES6 (hes family bHLH transcription factor 6)
- CENPF (centromere protein F)
- GMPR (guanosine monophosphate reductase)
- TFRC (transferrin receptor)
- MINPP1 (multiple inositol-polyphosphate phosphatase 1)
- ACSL6 (acyl-CoA synthetase long chain family member 6)
- HBA2 (hemoglobin subunit alpha 2)
- GYPC (glycophorin C (Gerbich blood group))
- HBA1 (hemoglobin subunit alpha 1)
- MIMS2 (mitochondrial inner membrane structural 2)
- SOX6 (SRY-box transcription factor 6)
- SMIM1 (small integral membrane protein 1 (Vel blood group))
- TFR2 (transferrin receptor 2)
- IFIT1B (interferon induced protein with tetratricopeptide repeats 1B)
- NT5M (5',3'-nucleotidase, mitochondrial)
- CENPE (centromere protein E)
- GATA1 (GATA binding protein 1)
- NFE2 (nuclear factor, erythroid 2)
- EIF1AY (eukaryotic translation initiation factor 1A Y-linked)
- PRDX2 (peroxiredoxin 2)
- EPB41 (erythrocyte membrane protein band 4.1)
- SNX22 (sorting nexin 22)
- RBM38 (RNA binding motif protein 38)
- TPX2 (TPX2 microtubule nucleation factor)
- KLKB1 (kallikrein B1)
- SLC25A39 (solute carrier family 25 member 39)
- SLC14A1 (solute carrier family 14 member 1 (Kidd blood group))
- SLC38A5 (solute carrier family 38 member 5)
- KIF15 (kinesin family member 15)
- RAB6B (RAB6B, member RAS oncogene family)
- FHDC1 (FH2 domain containing 1)
- GTSE1 (G2 and S-phase expressed 1)
- NUSAP1 (nucleolar and spindle associated protein 1)
- STRADB (STE20 related adaptor beta)
- GLRX5 (glutaredoxin 5)
- SLC10A1 (solute carrier family 10 member 1)
- CKAP2L (cytoskeleton associated protein 2L)
- TUBG1 (tubulin gamma 1)
- CFHR2 (complement factor H related 2)
- CPS1 (carbamoyl-phosphate synthase 1)
